Slc37a3
Mus musculus, miEAA, miRTarBase mature

microRNAs (2):
- mmu-miR-149-5p
- mmu-miR-223-3p
